Organism: Homo sapiens
Source: Harmonizome dataset NURSA Protein Complexes
Set type: protein complex
Association: protein-protein complex associations by identification of protein in complex recovered using IP-MS
Measurement: protein complex by immuno-precipitation followed by mass spectrometry

Genes (80):
ACACA, ACTG1, ACTG2, AHNAK, AIMP2, BAG6, CAPNS1, CCT2, CLASP2, CLTC, CNOT1, CNOT7, COPZ1, CUL5, DARS1, DDB1, DDX3Y, DIAPH1, DLAT, EEF1A1, EEF1A2, EEF1D, EIF2S1, EIF4A2, EPRS1,
FASN, FHL3, GAPDH, GLCCI1, HDAC2, HNRNPU, HSP90AA1, HSP90AB1, HSPA1B, HSPA1L, HSPA2, HSPA5, HSPA6, HSPA8, HSPB1, IARS1, IQGAP1, KARS1, KIF11, LARS1, LDHA, MAP2K2, MARS1, PCBP1, PCBP2,
PCBP3, PCMT1, PCMTD1, PDHX, PFKP, PLIN3, PLOD2, PLOD3, PPFIBP1, PRDX1, PSME3, RARS1, RPL11, RPLP0, S100A7, SEC16A, TRIM21, TRIP13, TUBA1C, TUBA3E, TUBB, TUBB2A, TUBB4B, TUBB6, TUBB7P,
UBA52, VARS1, VIM, WNK1, XRCC6

Set: BL3033 (ERBB2)
